GO term: viral translational termination-reinitiation
Species: Canis lupus familiaris
Database: Gene Ontology annotations
Description: A process which occurs as part of viral mRNA translation which allows expression of a downstream open reading frame (ORF) in a dicistronic mRNA. In this process, ribosomes translate the upstream ORF but following termination, a proportion of 40S subunits remain tethered to the mRNA and go on to re-initiate translation at the start codon of the downstream ORF.
Identifier: GO:0075525
Synonyms: termination reinitiation involved in viral translation; viral translation involving termination re-initiation; viral translation involving termination-reinitiation; viral translation involving translational stop-start
Parent terms: is a viral process; part of viral translation
Aspect: biological process
Evidence codes: IEA electronic annotation

Genes annotated directly (3):
- EIF3B (eukaryotic translation initiation factor 3 subunit B): involved in, IEA
- EIF3G (eukaryotic translation initiation factor 3 subunit G): involved in, IEA
- EIF3A (eukaryotic translation initiation factor 3 subunit A): involved in, IEA
